Gene list: Phimosis
Species: Homo sapiens
Database: Harmonizome dataset DISEASES Text-mining Gene-Disease Association Evidence Scores 2025
Set type: disease
Association: gene-disease associations from automated text-mining of biomedical literature
Measurement: association by text-mining

Genes (54):
CDKN2A, ECM1, FERMT1, SRD5A2, TP53, SNX24, CRP, CD4, APC2, GP5, SYT16, MAP2K5-DT, RGS22, SLC17A1, SPATA31A6, PDE5A, MAK, TGFB1, KLK3, CD8A, PRR16, SPATA31A3, PHIP, PDPN, AR,
EGFR, TINF2, IL1A, WASHC4, TEX101, COL17A1, DNAH17, IFNG, LOXL1, ALB, SIPA1L3, SLC34A1, ZCCHC8, TNF, SHBG, IL6, ANXA1, IVL, GOLGA8T, COL7A1, PIP, CCR5, TMCO4, CTC1, SCN10A,
TMEM82, CD274, SNX2, WRAP53
